HDAC1 (histone deacetylase 1) (part 4 of 8)
Homo sapiens, GTRD 20.06

Method: at least one ChIP-seq meta-cluster of the factor in the promoter, -1000 to +100 bp from the transcription start site

Bound genes, continued:
ENSG00000258571, ENSG00000258581, ENSG00000258592, ENSG00000258595, ENSG00000258620, ENSG00000258623, ENSG00000258633, ENSG00000258653, ENSG00000258655, ENSG00000258656, ENSG00000258658, ENSG00000258665, ENSG00000258666, ENSG00000258674, ENSG00000258675, ENSG00000258677, ENSG00000258685, ENSG00000258689, ENSG00000258691, ENSG00000258704, ENSG00000258748, ENSG00000258752, ENSG00000258754, ENSG00000258777, ENSG00000258790,
ENSG00000258805, ENSG00000258813, ENSG00000258881, ENSG00000258887, ENSG00000258924, ENSG00000258934, ENSG00000258957, ENSG00000258981, ENSG00000258982, ENSG00000258989, ENSG00000258993, ENSG00000258999, ENSG00000259023, ENSG00000259053, ENSG00000259054, ENSG00000259059, ENSG00000259060, ENSG00000259064, ENSG00000259066, ENSG00000259080, ENSG00000259088, ENSG00000259115, ENSG00000259132, ENSG00000259164, ENSG00000259171,
ENSG00000259215, ENSG00000259235, ENSG00000259242, ENSG00000259246, ENSG00000259251, ENSG00000259285, ENSG00000259286, ENSG00000259316, ENSG00000259318, ENSG00000259319, ENSG00000259337, ENSG00000259338, ENSG00000259347, ENSG00000259348, ENSG00000259349, ENSG00000259354, ENSG00000259367, ENSG00000259370, ENSG00000259372, ENSG00000259404, ENSG00000259424, ENSG00000259425, ENSG00000259441, ENSG00000259459, ENSG00000259467,
ENSG00000259475, ENSG00000259498, ENSG00000259522, ENSG00000259532, ENSG00000259557, ENSG00000259560, ENSG00000259562, ENSG00000259564, ENSG00000259577, ENSG00000259579, ENSG00000259595, ENSG00000259609, ENSG00000259635, ENSG00000259637, ENSG00000259641, ENSG00000259664, ENSG00000259675, ENSG00000259685, ENSG00000259687, ENSG00000259692, ENSG00000259700, ENSG00000259709, ENSG00000259712, ENSG00000259717, ENSG00000259750,
ENSG00000259753, ENSG00000259755, ENSG00000259775, ENSG00000259784, ENSG00000259786, ENSG00000259788, ENSG00000259826, ENSG00000259827, ENSG00000259838, ENSG00000259843, ENSG00000259856, ENSG00000259863, ENSG00000259867, ENSG00000259874, ENSG00000259900, ENSG00000259905, ENSG00000259910, ENSG00000259943, ENSG00000259953, ENSG00000259984, ENSG00000260000, ENSG00000260007, ENSG00000260018, ENSG00000260031, ENSG00000260057,
ENSG00000260081, ENSG00000260093, ENSG00000260101, ENSG00000260123, ENSG00000260148, ENSG00000260156, ENSG00000260170, ENSG00000260173, ENSG00000260209, ENSG00000260213, ENSG00000260219, ENSG00000260233, ENSG00000260239, ENSG00000260249, ENSG00000260261, ENSG00000260274, ENSG00000260281, ENSG00000260282, ENSG00000260285, ENSG00000260338, ENSG00000260342, ENSG00000260352, ENSG00000260404, ENSG00000260420, ENSG00000260430,
ENSG00000260440, ENSG00000260443, ENSG00000260455, ENSG00000260469, ENSG00000260475, ENSG00000260479, ENSG00000260493, ENSG00000260498, ENSG00000260519, ENSG00000260521, ENSG00000260526, ENSG00000260537, ENSG00000260565, ENSG00000260572, ENSG00000260608, ENSG00000260622, ENSG00000260641, ENSG00000260650, ENSG00000260657, ENSG00000260669, ENSG00000260702, ENSG00000260714, ENSG00000260729, ENSG00000260735, ENSG00000260742,
ENSG00000260774, ENSG00000260778, ENSG00000260795, ENSG00000260806, ENSG00000260812, ENSG00000260828, ENSG00000260837, ENSG00000260851, ENSG00000260861, ENSG00000260870, ENSG00000260874, ENSG00000260899, ENSG00000260910, ENSG00000260924, ENSG00000260927, ENSG00000260992, ENSG00000261002, ENSG00000261029, ENSG00000261039, ENSG00000261067, ENSG00000261071, ENSG00000261092, ENSG00000261147, ENSG00000261197, ENSG00000261202,
ENSG00000261215, ENSG00000261220, ENSG00000261227, ENSG00000261242, ENSG00000261303, ENSG00000261332, ENSG00000261348, ENSG00000261420, ENSG00000261423, ENSG00000261427, ENSG00000261431, ENSG00000261437, ENSG00000261439, ENSG00000261459, ENSG00000261471, ENSG00000261485, ENSG00000261487, ENSG00000261514, ENSG00000261553, ENSG00000261574, ENSG00000261575, ENSG00000261595, ENSG00000261717, ENSG00000261761, ENSG00000261804,
ENSG00000261832, ENSG00000261882, ENSG00000261884, ENSG00000261886, ENSG00000262001, ENSG00000262099, ENSG00000262302, ENSG00000262304, ENSG00000262420, ENSG00000262481, ENSG00000262560, ENSG00000262583, ENSG00000262587, ENSG00000262619, ENSG00000262633, ENSG00000262660, ENSG00000262681, ENSG00000262691, ENSG00000262728, ENSG00000262730, ENSG00000262772, ENSG00000262810, ENSG00000262879, ENSG00000262950, ENSG00000262962,
ENSG00000263013, ENSG00000263020, ENSG00000263063, ENSG00000263125, ENSG00000263126, ENSG00000263146, ENSG00000263212, ENSG00000263252, ENSG00000263293, ENSG00000263307, ENSG00000263312, ENSG00000263370, ENSG00000263460, ENSG00000263585, ENSG00000263606, ENSG00000263620, ENSG00000263627, ENSG00000263682, ENSG00000263709, ENSG00000263781, ENSG00000263809, ENSG00000263873, ENSG00000263884, ENSG00000263917, ENSG00000263934,
ENSG00000263958, ENSG00000263963, ENSG00000264057, ENSG00000264058, ENSG00000264066, ENSG00000264070, ENSG00000264148, ENSG00000264176, ENSG00000264187, ENSG00000264289, ENSG00000264300, ENSG00000264345, ENSG00000264488, ENSG00000264538, ENSG00000264545, ENSG00000264589, ENSG00000264630, ENSG00000264668, ENSG00000264714, ENSG00000264772, ENSG00000264834, ENSG00000264845, ENSG00000264860, ENSG00000264914, ENSG00000264920,
ENSG00000265008, ENSG00000265015, ENSG00000265028, ENSG00000265099, ENSG00000265179, ENSG00000265233, ENSG00000265257, ENSG00000265342, ENSG00000265451, ENSG00000265453, ENSG00000265469, ENSG00000265758, ENSG00000265799, ENSG00000265818, ENSG00000265853, ENSG00000265888, ENSG00000266013, ENSG00000266036, ENSG00000266086, ENSG00000266117, ENSG00000266149, ENSG00000266202, ENSG00000266364, ENSG00000266397, ENSG00000266441,
ENSG00000266473, ENSG00000266486, ENSG00000266527, ENSG00000266575, ENSG00000266673, ENSG00000266708, ENSG00000266718, ENSG00000266824, ENSG00000266844, ENSG00000266865, ENSG00000266904, ENSG00000266929, ENSG00000266950, ENSG00000266955, ENSG00000266959, ENSG00000266969, ENSG00000267001, ENSG00000267002, ENSG00000267014, ENSG00000267022, ENSG00000267036, ENSG00000267059, ENSG00000267076, ENSG00000267110, ENSG00000267116,
ENSG00000267120, ENSG00000267121, ENSG00000267140, ENSG00000267144, ENSG00000267146, ENSG00000267147, ENSG00000267148, ENSG00000267150, ENSG00000267153, ENSG00000267168, ENSG00000267173, ENSG00000267174, ENSG00000267179, ENSG00000267184, ENSG00000267188, ENSG00000267191, ENSG00000267199, ENSG00000267228, ENSG00000267239, ENSG00000267245, ENSG00000267261, ENSG00000267265, ENSG00000267268, ENSG00000267278, ENSG00000267280,
ENSG00000267282, ENSG00000267287, ENSG00000267295, ENSG00000267299, ENSG00000267312, ENSG00000267314, ENSG00000267319, ENSG00000267321, ENSG00000267322, ENSG00000267334, ENSG00000267335, ENSG00000267340, ENSG00000267348, ENSG00000267359, ENSG00000267375, ENSG00000267383, ENSG00000267385, ENSG00000267395, ENSG00000267416, ENSG00000267422, ENSG00000267446, ENSG00000267456, ENSG00000267475, ENSG00000267477, ENSG00000267517,
ENSG00000267518, ENSG00000267519, ENSG00000267530, ENSG00000267552, ENSG00000267559, ENSG00000267581, ENSG00000267582, ENSG00000267583, ENSG00000267591, ENSG00000267598, ENSG00000267618, ENSG00000267629, ENSG00000267640, ENSG00000267642, ENSG00000267654, ENSG00000267658, ENSG00000267662, ENSG00000267689, ENSG00000267699, ENSG00000267733, ENSG00000267737, ENSG00000267740, ENSG00000267748, ENSG00000267750, ENSG00000267751,
ENSG00000267760, ENSG00000267764, ENSG00000267778, ENSG00000267827, ENSG00000267852, ENSG00000267858, ENSG00000267905, ENSG00000267952, ENSG00000267986, ENSG00000268061, ENSG00000268107, ENSG00000268133, ENSG00000268163, ENSG00000268173, ENSG00000268186, ENSG00000268230, ENSG00000268266, ENSG00000268364, ENSG00000268400, ENSG00000268407, ENSG00000268510, ENSG00000268533, ENSG00000268575, ENSG00000268643, ENSG00000268744,
ENSG00000268750, ENSG00000268784, ENSG00000268790, ENSG00000268849, ENSG00000268858, ENSG00000268870, ENSG00000268889, ENSG00000268957, ENSG00000269014, ENSG00000269019, ENSG00000269026, ENSG00000269035, ENSG00000269038, ENSG00000269054, ENSG00000269095, ENSG00000269107, ENSG00000269110, ENSG00000269119, ENSG00000269139, ENSG00000269145, ENSG00000269153, ENSG00000269181, ENSG00000269242, ENSG00000269303, ENSG00000269307,
ENSG00000269388, ENSG00000269403, ENSG00000269476, ENSG00000269514, ENSG00000269516, ENSG00000269533, ENSG00000269546, ENSG00000269580, ENSG00000269588, ENSG00000269590, ENSG00000269646, ENSG00000269693, ENSG00000269711, ENSG00000269749, ENSG00000269755, ENSG00000269786, ENSG00000269811, ENSG00000269859, ENSG00000269907, ENSG00000269921, ENSG00000269954, ENSG00000269961, ENSG00000269968, ENSG00000270008, ENSG00000270024,
ENSG00000270084, ENSG00000270090, ENSG00000270136, ENSG00000270149, ENSG00000270177, ENSG00000270200, ENSG00000270244, ENSG00000270249, ENSG00000270282, ENSG00000270299, ENSG00000270316, ENSG00000270330, ENSG00000270332, ENSG00000270343, ENSG00000270344, ENSG00000270352, ENSG00000270385, ENSG00000270412, ENSG00000270419, ENSG00000270435, ENSG00000270437, ENSG00000270440, ENSG00000270469, ENSG00000270484, ENSG00000270504,
ENSG00000270558, ENSG00000270562, ENSG00000270578, ENSG00000270604, ENSG00000270607, ENSG00000270619, ENSG00000270655, ENSG00000270673, ENSG00000270705, ENSG00000270711, ENSG00000270739, ENSG00000270761, ENSG00000270775, ENSG00000270808, ENSG00000270842, ENSG00000270849, ENSG00000270866, ENSG00000270872, ENSG00000270876, ENSG00000270927, ENSG00000270966, ENSG00000270982, ENSG00000270986, ENSG00000270993, ENSG00000271002,
ENSG00000271040, ENSG00000271063, ENSG00000271086, ENSG00000271099, ENSG00000271100, ENSG00000271109, ENSG00000271119, ENSG00000271150, ENSG00000271200, ENSG00000271335, ENSG00000271343, ENSG00000271361, ENSG00000271380, ENSG00000271414, ENSG00000271430, ENSG00000271443, ENSG00000271482, ENSG00000271511, ENSG00000271526, ENSG00000271538, ENSG00000271544, ENSG00000271576, ENSG00000271578, ENSG00000271609, ENSG00000271616,
ENSG00000271697, ENSG00000271707, ENSG00000271714, ENSG00000271741, ENSG00000271779, ENSG00000271784, ENSG00000271849, ENSG00000271853, ENSG00000271855, ENSG00000271857, ENSG00000271888, ENSG00000271918, ENSG00000271938, ENSG00000271949, ENSG00000271991, ENSG00000272057, ENSG00000272081, ENSG00000272086, ENSG00000272104, ENSG00000272139, ENSG00000272145, ENSG00000272146, ENSG00000272162, ENSG00000272172, ENSG00000272192,
ENSG00000272195, ENSG00000272205, ENSG00000272250, ENSG00000272259, ENSG00000272269, ENSG00000272273, ENSG00000272277, ENSG00000272282, ENSG00000272381, ENSG00000272383, ENSG00000272384, ENSG00000272410, ENSG00000272438, ENSG00000272459, ENSG00000272476, ENSG00000272502, ENSG00000272523, ENSG00000272524, ENSG00000272525, ENSG00000272556, ENSG00000272562, ENSG00000272617, ENSG00000272645, ENSG00000272647, ENSG00000272657,
ENSG00000272662, ENSG00000272663, ENSG00000272677, ENSG00000272679, ENSG00000272692, ENSG00000272693, ENSG00000272710, ENSG00000272721, ENSG00000272734, ENSG00000272741, ENSG00000272752, ENSG00000272762, ENSG00000272772, ENSG00000272815, ENSG00000272822, ENSG00000272853, ENSG00000272869, ENSG00000272884, ENSG00000272888, ENSG00000272894, ENSG00000272896, ENSG00000272916, ENSG00000272921, ENSG00000272931, ENSG00000272933,
ENSG00000272967, ENSG00000272969, ENSG00000272980, ENSG00000272994, ENSG00000273004, ENSG00000273015, ENSG00000273025, ENSG00000273046, ENSG00000273047, ENSG00000273049, ENSG00000273062, ENSG00000273084, ENSG00000273088, ENSG00000273106, ENSG00000273129, ENSG00000273137, ENSG00000273154, ENSG00000273155, ENSG00000273167, ENSG00000273179, ENSG00000273184, ENSG00000273189, ENSG00000273217, ENSG00000273249, ENSG00000273257,
ENSG00000273269, ENSG00000273270, ENSG00000273297, ENSG00000273299, ENSG00000273331, ENSG00000273340, ENSG00000273341, ENSG00000273345, ENSG00000273352, ENSG00000273432, ENSG00000273472, ENSG00000273536, ENSG00000273537, ENSG00000273571, ENSG00000273596, ENSG00000273654, ENSG00000273674, ENSG00000273677, ENSG00000273712, ENSG00000273721, ENSG00000273724, ENSG00000273734, ENSG00000273736, ENSG00000273784, ENSG00000273796,
ENSG00000273806, ENSG00000273812, ENSG00000273908, ENSG00000273961, ENSG00000273998, ENSG00000274064, ENSG00000274086, ENSG00000274116, ENSG00000274167, ENSG00000274259, ENSG00000274265, ENSG00000274269, ENSG00000274322, ENSG00000274346, ENSG00000274347, ENSG00000274414, ENSG00000274430, ENSG00000274446, ENSG00000274500, ENSG00000274562, ENSG00000274605, ENSG00000274647, ENSG00000274664, ENSG00000274760, ENSG00000274775,
ENSG00000274798, ENSG00000274823, ENSG00000274874, ENSG00000274884, ENSG00000274915, ENSG00000274922, ENSG00000274934, ENSG00000275011, ENSG00000275033, ENSG00000275069, ENSG00000275121, ENSG00000275134, ENSG00000275161, ENSG00000275198, ENSG00000275294, ENSG00000275348, ENSG00000275359, ENSG00000275372, ENSG00000275386, ENSG00000275406, ENSG00000275437, ENSG00000275468, ENSG00000275480, ENSG00000275515, ENSG00000275559,
ENSG00000275613, ENSG00000275630, ENSG00000275645, ENSG00000275646, ENSG00000275674, ENSG00000275811, ENSG00000275871, ENSG00000275944, ENSG00000275945, ENSG00000276058, ENSG00000276087, ENSG00000276089, ENSG00000276116, ENSG00000276185, ENSG00000276208, ENSG00000276302, ENSG00000276385, ENSG00000276528, ENSG00000276530, ENSG00000276538, ENSG00000276556, ENSG00000276609, ENSG00000276678, ENSG00000276680, ENSG00000276685,
ENSG00000276718, ENSG00000276784, ENSG00000276805, ENSG00000276868, ENSG00000276923, ENSG00000276958, ENSG00000276960, ENSG00000276991, ENSG00000277013, ENSG00000277040, ENSG00000277041, ENSG00000277072, ENSG00000277099, ENSG00000277108, ENSG00000277112, ENSG00000277119, ENSG00000277142, ENSG00000277171, ENSG00000277188, ENSG00000277269, ENSG00000277324, ENSG00000277340, ENSG00000277427, ENSG00000277444, ENSG00000277460,
ENSG00000277465, ENSG00000277496, ENSG00000277502, ENSG00000277511, ENSG00000277524, ENSG00000277527, ENSG00000277542, ENSG00000277583, ENSG00000277599, ENSG00000277602, ENSG00000277715, ENSG00000277782, ENSG00000277830, ENSG00000277922, ENSG00000277967, ENSG00000277986, ENSG00000278013, ENSG00000278041, ENSG00000278045, ENSG00000278050, ENSG00000278077, ENSG00000278083, ENSG00000278106, ENSG00000278144, ENSG00000278180,
ENSG00000278217, ENSG00000278234, ENSG00000278275, ENSG00000278324, ENSG00000278400, ENSG00000278410, ENSG00000278482, ENSG00000278678, ENSG00000278694, ENSG00000278708, ENSG00000278773, ENSG00000278778, ENSG00000278819, ENSG00000278822, ENSG00000278862, ENSG00000278886, ENSG00000278891, ENSG00000278893, ENSG00000278918, ENSG00000278922, ENSG00000278933, ENSG00000278952, ENSG00000278962, ENSG00000278963, ENSG00000278966,
ENSG00000278969, ENSG00000278977, ENSG00000278982, ENSG00000278991, ENSG00000278993, ENSG00000278997, ENSG00000278998, ENSG00000278999, ENSG00000279005, ENSG00000279014, ENSG00000279015, ENSG00000279024, ENSG00000279033, ENSG00000279035, ENSG00000279036, ENSG00000279040, ENSG00000279048, ENSG00000279054, ENSG00000279063, ENSG00000279066, ENSG00000279068, ENSG00000279069, ENSG00000279075, ENSG00000279082, ENSG00000279086,
ENSG00000279093, ENSG00000279103, ENSG00000279114, ENSG00000279119, ENSG00000279121, ENSG00000279122, ENSG00000279126, ENSG00000279140, ENSG00000279149, ENSG00000279152, ENSG00000279161, ENSG00000279164, ENSG00000279179, ENSG00000279189, ENSG00000279193, ENSG00000279198, ENSG00000279212, ENSG00000279227, ENSG00000279235, ENSG00000279236, ENSG00000279237, ENSG00000279255, ENSG00000279257, ENSG00000279259, ENSG00000279264,
ENSG00000279268, ENSG00000279273, ENSG00000279281, ENSG00000279283, ENSG00000279289, ENSG00000279306, ENSG00000279320, ENSG00000279322, ENSG00000279326, ENSG00000279329, ENSG00000279340, ENSG00000279346, ENSG00000279357, ENSG00000279362, ENSG00000279363, ENSG00000279364, ENSG00000279368, ENSG00000279369, ENSG00000279378, ENSG00000279393, ENSG00000279407, ENSG00000279412, ENSG00000279414, ENSG00000279423, ENSG00000279429,
ENSG00000279430, ENSG00000279446, ENSG00000279450, ENSG00000279456, ENSG00000279472, ENSG00000279476, ENSG00000279491, ENSG00000279504, ENSG00000279533, ENSG00000279539, ENSG00000279555, ENSG00000279565, ENSG00000279567, ENSG00000279579, ENSG00000279584, ENSG00000279587, ENSG00000279590, ENSG00000279599, ENSG00000279601, ENSG00000279602, ENSG00000279605, ENSG00000279609, ENSG00000279613, ENSG00000279617, ENSG00000279628,
ENSG00000279641, ENSG00000279650, ENSG00000279660, ENSG00000279663, ENSG00000279673, ENSG00000279674, ENSG00000279689, ENSG00000279691, ENSG00000279692, ENSG00000279708, ENSG00000279711, ENSG00000279713, ENSG00000279724, ENSG00000279742, ENSG00000279744, ENSG00000279748, ENSG00000279752, ENSG00000279753, ENSG00000279756, ENSG00000279766, ENSG00000279781, ENSG00000279799, ENSG00000279809, ENSG00000279824, ENSG00000279827,
ENSG00000279840, ENSG00000279841, ENSG00000279859, ENSG00000279865, ENSG00000279876, ENSG00000279879, ENSG00000279883, ENSG00000279886, ENSG00000279900, ENSG00000279901, ENSG00000279908, ENSG00000279923, ENSG00000279925, ENSG00000279939, ENSG00000279946, ENSG00000279957, ENSG00000279988, ENSG00000279992, ENSG00000280014, ENSG00000280032, ENSG00000280035, ENSG00000280040, ENSG00000280046, ENSG00000280057, ENSG00000280064,
ENSG00000280069, ENSG00000280107, ENSG00000280110, ENSG00000280129, ENSG00000280132, ENSG00000280135, ENSG00000280138, ENSG00000280139, ENSG00000280151, ENSG00000280152, ENSG00000280155, ENSG00000280160, ENSG00000280161, ENSG00000280163, ENSG00000280177, ENSG00000280186, ENSG00000280187, ENSG00000280194, ENSG00000280211, ENSG00000280222, ENSG00000280233, ENSG00000280247, ENSG00000280254, ENSG00000280255, ENSG00000280265,
ENSG00000280277, ENSG00000280303, ENSG00000280304, ENSG00000280308, ENSG00000280326, ENSG00000280331, ENSG00000280333, ENSG00000280340, ENSG00000280347, ENSG00000280351, ENSG00000280354, ENSG00000280363, ENSG00000280365, ENSG00000280367, ENSG00000280380, ENSG00000280399, ENSG00000280403, ENSG00000280417, ENSG00000280426, ENSG00000280429, ENSG00000280431, ENSG00000280440, ENSG00000280530, ENSG00000280537, ENSG00000280560,
ENSG00000280571, ENSG00000280603, ENSG00000280607, ENSG00000280671, ENSG00000280717, ENSG00000280734, ENSG00000280744, ENSG00000280755, ENSG00000280778, ENSG00000280852, ENSG00000280890, ENSG00000280893, ENSG00000280904, ENSG00000280916, ENSG00000280987, ENSG00000280991, ENSG00000281010, ENSG00000281039, ENSG00000281126, ENSG00000281311, ENSG00000281348, ENSG00000281469, ENSG00000281472, ENSG00000281501, ENSG00000281620,
ENSG00000281635, ENSG00000281655, ENSG00000281656, ENSG00000281676, ENSG00000281741, ENSG00000281760, ENSG00000281808, ENSG00000281938, ENSG00000282024, ENSG00000282199, ENSG00000282206, ENSG00000282278, ENSG00000282381, ENSG00000282508, ENSG00000282527, ENSG00000282682, ENSG00000282718, ENSG00000282728, ENSG00000282827, ENSG00000282836, ENSG00000282840, ENSG00000282870, ENSG00000282907, ENSG00000282988, ENSG00000282995,
ENSG00000282996, ENSG00000283023, ENSG00000283064, ENSG00000283084, ENSG00000283097, ENSG00000283108, ENSG00000283117, ENSG00000283138, ENSG00000283142, ENSG00000283143, ENSG00000283147, ENSG00000283151, ENSG00000283162, ENSG00000283179, ENSG00000283186, ENSG00000283189, ENSG00000283196, ENSG00000283201, ENSG00000283208, ENSG00000283219, ENSG00000283224, ENSG00000283233, ENSG00000283234, ENSG00000283245, ENSG00000283263,
ENSG00000283299, ENSG00000283321, ENSG00000283332, ENSG00000283352, ENSG00000283390, ENSG00000283402, ENSG00000283403, ENSG00000283411, ENSG00000283430, ENSG00000283445, ENSG00000283515, ENSG00000283528, ENSG00000283533, ENSG00000283549, ENSG00000283563, ENSG00000283577, ENSG00000283580, ENSG00000283590, ENSG00000283619, ENSG00000283620, ENSG00000283623, ENSG00000283635, ENSG00000283659, ENSG00000283663, ENSG00000283675,
ENSG00000283679, ENTPD1-AS1, ENTPD2, ENTPD3-AS1, ENTPD4, ENTPD5, ENTPD6, ENTPD7, ENTPD8, ENTR1, ENTREP1, ENTREP2, ENTREP3, ENY2, EOGT, EOLA1, EOLA1-DT, EOLA2, EOLA2-DT, EOMES, EP300, EP300-AS1, EP400, EP400P1, EPAS1,
EPB41, EPB41L1, EPB41L2, EPB41L3, EPB41L4A, EPB41L4A-DT, EPB41L4B, EPB41L5, EPB42, EPC1, EPC1-AS1, EPC2, EPCAM, EPCIP, EPCIP-AS1, EPDR1, EPG5, EPHA1, EPHA2, EPHA3, EPHA4, EPHA5, EPHA5-AS1, EPHA6, EPHA7,
EPHB1, EPHB2, EPHB3, EPHB4, EPHB6, EPHX1, EPHX2, EPIC1, EPM2A, EPM2A-DT, EPM2AIP1, EPN1, EPN2, EPN3, EPOR, EPPK1, EPRS1, EPS15, EPS15-AS1, EPS15L1, EPS8, EPS8L1, EPS8L2, EPSTI1, EPX,
ERAL1, ERAP1, ERAP2, ERBB2, ERBB3, ERBB4, ERBIN, ERC1, ERC2, ERCC1, ERCC2, ERCC3, ERCC4, ERCC5, ERCC6, ERCC6L, ERCC6L2, ERCC6L2-AS1, ERCC8, EREG, ERF, ERFE, ERG, ERG28, ERGIC1,
ERGIC2, ERGIC3, ERH, ERI1, ERI2, ERI3, ERICH1, ERICH6, ERICH6-AS1, ERLEC1, ERLIN1, ERLIN2, ERLN, ERLNC1, ERMAP, ERMARD, ERMN, ERMP1, ERN1, ERO1A, ERO1B, ERP27, ERP29, ERP44, ERRFI1,
ERV3-1, ERVE-5, ERVFRD-1, ERVK3-1, ERVMER34-1, ESAM, ESAM-AS1, ESCO1, ESCO2, ESD, ESF1, ESM1, ESPL1, ESPN, ESPNL, ESR1, ESR2, ESRP1, ESRP2, ESRRA, ESRRB, ESS2, ESX1, ESYT1, ESYT2,
ESYT3, ETAA1, ETF1, ETFA, ETFB, ETFBKMT, ETFDH, ETFRF1, ETHE1, ETNK1, ETNK1-DT, ETNK2, ETNPPL, ETS1, ETS2, ETV1, ETV2, ETV3, ETV4, ETV5, ETV6, EVA1A, EVA1A-AS, EVA1B, EVA1C,
EVC, EVC2, EVI2A, EVI5, EVI5L, EVL, EVPL, EVPLL, EVX1, EWSAT1, EWSR1, EXD1, EXD2, EXD3, EXO1, EXO5, EXOC1, EXOC2, EXOC3, EXOC3L1, EXOC3L2, EXOC3L4, EXOC4, EXOC5, EXOC6,
EXOC6B, EXOC7, EXOC8, EXOG, EXOSC1, EXOSC3, EXOSC4, EXOSC5, EXOSC6, EXOSC7, EXOSC8, EXOSC9, EXPH5, EXT1, EXT2, EXTL1, EXTL2, EXTL3, EXTL3-AS1, EYA1, EYA2, EYA3, EYA4, EZH1, EZH2,
EZR, EZR-AS1, F10, F11-AS1, F11R, F12, F13A1, F2R, F2RL1, F2RL3, F3, F5, F7, F8, FA2H, FAABTP, FAAH, FAAH2, FAAP100, FAAP20, FAAP24, FABP3, FABP5P3, FABP5P5, FADD,
FADS1, FADS2, FADS3, FAF1, FAF2, FAH, FAHD1, FAHD2A, FAHD2B, FAIM, FAIM2, FALEC, FAM107A, FAM107B, FAM110A, FAM110B, FAM110C, FAM111A, FAM111A-DT, FAM111B, FAM114A1, FAM114A2, FAM117A, FAM117B, FAM120A,
FAM120AOS, FAM120B, FAM120C, FAM124A, FAM124B, FAM131A, FAM131B, FAM131B-AS2, FAM131C, FAM133A, FAM133B, FAM135A, FAM135A-AS1, FAM138E, FAM13A, FAM13B, FAM13C, FAM149A, FAM149B1, FAM151A, FAM151B, FAM151B-DT, FAM156A, FAM157A, FAM161A,
FAM161B, FAM162A, FAM162B, FAM163B, FAM167A, FAM168A, FAM168B, FAM169A, FAM169BP, FAM171A1, FAM171A2, FAM171B, FAM174A, FAM174A-DT, FAM174B, FAM174C, FAM178B, FAM181B, FAM184A, FAM185A, FAM186A, FAM187A, FAM193A, FAM193B, FAM194C,
FAM199X, FAM204A, FAM20A, FAM20B, FAM20C, FAM216A, FAM217B, FAM218A, FAM219A, FAM219B, FAM21EP, FAM220A, FAM221A, FAM221B, FAM222A, FAM222A-AS1, FAM222B, FAM227A, FAM227B, FAM228A, FAM228B, FAM229B, FAM234A, FAM234B, FAM237A,
FAM238A, FAM240B, FAM240C, FAM241B, FAM24B, FAM25A, FAM27B, FAM27C, FAM32A, FAM3A, FAM3B, FAM3C, FAM43A, FAM47E, FAM47E-STBD1, FAM50A, FAM50B, FAM53A, FAM53B, FAM66B, FAM76A, FAM76B, FAM78A, FAM78B, FAM81A,
FAM86B1, FAM86B3P, FAM86C1P, FAM86C2P, FAM86DP, FAM86EP, FAM86FP, FAM86GP, FAM86HP, FAM86JP, FAM86KP, FAM87A, FAM87B, FAM88B, FAM89B, FAM8A1, FAM90A1, FAM91A1, FAN1, FANCA, FANCB, FANCD2, FANCD2OS, FANCD2P2, FANCE,
FANCG, FANCI, FANCL, FANCM, FANK1, FAR1, FAR2, FARP1, FARP2, FARS2, FARS2-AS2, FARSA, FARSB, FASLG, FASN, FASTK, FASTKD1, FASTKD2, FASTKD3, FASTKD4, FASTKD5, FAT1, FAU, FAUP4, FAXC,
FAXDC2, FBF1, FBH1, FBL, FBLIM1, FBLL1, FBLN2, FBLN5, FBLN7, FBN1, FBN1-DT, FBN2, FBN3, FBRS, FBRSL1, FBXL12, FBXL13, FBXL14, FBXL15, FBXL16, FBXL17, FBXL18, FBXL19, FBXL19-AS1, FBXL2,
FBXL20, FBXL3, FBXL4, FBXL5, FBXL6, FBXL7, FBXL8, FBXL9P, FBXO10, FBXO11, FBXO15, FBXO16, FBXO17, FBXO2, FBXO21, FBXO22, FBXO24, FBXO25, FBXO27, FBXO28, FBXO3, FBXO30, FBXO31, FBXO32, FBXO33,
FBXO34, FBXO34-AS1, FBXO36, FBXO38, FBXO39, FBXO4, FBXO41, FBXO42, FBXO43, FBXO44, FBXO45, FBXO46, FBXO48, FBXO5, FBXO6, FBXO7, FBXO8, FBXO9, FBXW11, FBXW2, FBXW4, FBXW5, FBXW7, FBXW8, FBXW9,
FCER2, FCF1, FCGR1A, FCGR2A, FCGRT, FCHO1, FCHO2, FCHSD1, FCHSD2, FCMR, FCRL3, FCRLA, FCRLB, FCSK, FDFT1, FDPS, FDX1, FDX2, FDXACB1, FDXR, FECH, FEM1A, FEM1B, FEM1C, FEN1,
FENDRR, FER, FER1L4, FER1L6-AS1, FERMT1, FERMT2, FERMT3, FERRY3, FES, FEZ2, FFAR3, FGD2, FGD3, FGD4, FGD5-AS1, FGD6, FGF1, FGF11, FGF12, FGF12-AS2, FGF13, FGF13-AS1, FGF14-AS2, FGF14-IT1, FGF17,
FGF18, FGF2, FGF21, FGF22, FGF23, FGF5, FGF7, FGF8, FGF9, FGFBP2, FGFBP3, FGFR1, FGFR1OP2, FGFR2, FGFR3, FGFR3P6, FGFR4, FGFRL1, FGGY, FGL1, FGL2, FGR, FH, FHAD1, FHDC1,
FHIP1A, FHIP1A-DT, FHIP1B, FHIP2A, FHIP2B, FHIT, FHL1, FHL1P1, FHL2, FHL3, FHOD1, FHOD3, FIBCD1, FIBP, FICD, FIG4, FIGN, FIGNL1, FIGNL2-DT, FILIP1, FILIP1L, FIP1L1, FIRRE, FIRRM, FIS1,
FITM1, FITM2, FIZ1, FJX1, FKBP10, FKBP11, FKBP14, FKBP15, FKBP1A, FKBP1B, FKBP2, FKBP3, FKBP4, FKBP5, FKBP7, FKBP8, FKBP9, FKBPL, FKRP, FKTN, FKTN-AS1, FLAD1, FLCN, FLG-AS1, FLI1,
FLII, FLJ13224, FLJ16779, FLJ20712, FLJ30679, FLJ33534, FLJ38576, FLJ46284, FLNA, FLNB, FLNB-AS1, FLNC, FLNC-AS1, FLOT1, FLOT2, FLRT1, FLRT2, FLRT3, FLT1, FLT3, FLT3LG, FLT4, FLVCR1, FLVCR1-DT, FLVCR2,
FLYWCH1, FLYWCH2, FMC1, FMC1-LUC7L2, FMN1, FMN2, FMNL1, FMNL2, FMNL3, FMO1, FMO4, FMO5, FMO9P, FMR1, FMR1-AS1, FN1, FN3K, FN3KRP, FNBP1, FNBP1L, FNBP4, FNDC1, FNDC1-AS1, FNDC1-IT1, FNDC10,
FNDC11, FNDC3A, FNDC3B, FNDC4, FNDC5, FNIP1, FNIP2, FNTA, FNTB, FO393419.2, FO704657.1, FOCAD, FOCAD-AS1, FOLH1, FOLR1, FOS, FOSB, FOSL1, FOSL2, FOSL2-AS1, FOXA1, FOXA3, FOXC1, FOXD1, FOXD3,
FOXD3-AS1, FOXF1, FOXH1, FOXI3, FOXJ1, FOXJ2, FOXJ3, FOXK1, FOXK2, FOXL1, FOXL2, FOXL2NB, FOXM1, FOXN2, FOXN3, FOXN3-AS1, FOXN4, FOXO1, FOXO1B, FOXO3, FOXO4, FOXP1, FOXP2, FOXP4, FOXP4-AS1,
FOXQ1, FOXRED1, FOXRED2, FOXS1, FPGS, FPGT, FPGT-TNNI3K, FPR1, FPR2, FRA10AC1, FRAS1, FRAT1, FRAT2, FREM1, FREM2, FRG1, FRG1-DT, FRG1BP, FRG1CP, FRG1HP, FRG1JP, FRK, FRMD1, FRMD3, FRMD3-AS1,
FRMD4A, FRMD4B, FRMD5, FRMD6, FRMD6-AS1, FRMD7, FRMD8, FRMPD1, FRRS1, FRS2, FRS3, FRY, FRYL, FSAF1, FSCN1, FSCN2, FSD1, FSD1L, FSD2, FSIP1, FSIP2, FST, FSTL1, FSTL3, FSTL4,
FSTL5, FTCD, FTCDNL1, FTH1, FTL, FTO, FTSJ1, FTSJ3, FTX, FUBP1, FUBP3, FUCA1, FUCA2, FUNDC1, FUNDC2, FUOM, FURIN, FUS, FUT1, FUT3, FUT4, FUT8, FUT9, FUZ, FXN,
FXR1, FXR2, FXYD3, FXYD4, FXYD5, FXYD6, FXYD6-AS1, FXYD6-FXYD2, FYB2, FYCO1, FYN, FYRD1, FYTTD1, FZD1, FZD2, FZD3, FZD4, FZD4-DT, FZD5, FZD6, FZD7, FZD8, FZD9, FZR1, G0S2,
G2E3, G2E3-AS1, G3BP1, G3BP2, G6PC3, G6PD, GAA, GAB1, GAB2, GAB3, GABARAP, GABARAPL1, GABARAPL2, GABBR1, GABBR2, GABPA, GABPB1, GABPB2, GABRA2, GABRA5, GABRB1, GABRB3, GABRE, GABRG1, GABRQ,
GACAT2, GAD1, GAD2, GADD45A, GADD45B, GADD45G, GADD45GIP1, GADL1, GAK, GAL, GAL3ST1, GAL3ST4, GALC, GALE, GALK1, GALK2, GALM, GALNS, GALNT1, GALNT10, GALNT11, GALNT12, GALNT13, GALNT14, GALNT15,
GALNT16, GALNT17, GALNT18, GALNT2, GALNT3, GALNT4, GALNT5, GALNT6, GALNT7, GALNT7-DT, GALNT8, GALNT9, GALNTL5, GALNTL6, GALT, GAMT, GAN, GANAB, GANC, GAPDH, GAPDHP22, GAPDHP49, GAPDHP51, GAPLINC, GAPVD1,
GAR1, GAR1-DT, GAREM1, GAREM2, GARIN1B, GARIN2, GARIN5A, GARNL3, GARRE1, GARS1, GART, GAS1, GAS1RR, GAS2, GAS2L1, GAS2L3, GAS5, GAS6, GAS6-DT, GAS7, GASK1A, GASK1B, GASK1B-AS1, GATA1, GATA2,
GATA3, GATA3-AS1, GATA4, GATA5, GATA6, GATA6-AS1, GATAD1, GATAD2A, GATAD2B, GATB, GATC, GATD1, GATD1-DT, GATD3, GATM, GBA1, GBA1LP, GBA2, GBE1, GBF1, GBGT1, GBP2, GBP4, GBP5, GBX1,
GBX2, GBX2-AS1, GCA, GCAT, GCAWKR, GCC1, GCC2, GCC2-AS1, GCDH, GCFC2, GCGR, GCH1, GCHFR, GCK, GCKR, GCLC, GCLM, GCN1, GCNT1, GCNT2, GCNT2P1, GCNT3, GCOM1, GCSAM, GCSAML
